microRNA set: Cbx5
Species: Mus musculus
Database: miEAA, miRTarBase mature

microRNAs (12):
mmu-let-7b-5p, mmu-miR-136-5p, mmu-miR-149-5p, mmu-miR-223-3p, mmu-miR-26a-5p, mmu-miR-324-3p, mmu-miR-34b-5p, mmu-miR-362-5p, mmu-miR-541-5p, mmu-miR-742-3p, mmu-miR-758-3p, mmu-miR-7b-5p
